# succinate-CoA ligase activity

Organism: Rattus norvegicus
Source: Gene Ontology annotations
Aspect: molecular function
Evidence codes: ISO sequence orthology

Catalysis of the reaction: succinate + CoA + nucleotide triphosphate = nucleotide diphosphate + phosphate + succinyl-CoA.

Genes annotated directly (1):
- Suclg1 (succinate-CoA ligase GDP/ADP-forming subunit alpha): enables, ISO

Further genes annotated to more specific terms (2):
Suclg2, Sucla2

Identifier: GO:0004774
Parent terms: is a CoA-ligase activity
Child terms with annotated genes: succinate-CoA ligase (ADP-forming) activity (2); succinate-CoA ligase (GDP-forming) activity (3)
